Organism: Homo sapiens
Source: ChIP-Atlas target genes
Method: ChIP-seq peaks within 5 kb of the transcription start site, averaged over public experiments; at most 1,000 genes are listed

Genes ranked by mean peak score (25):
FRG2C, MTRNR2L1, DUX4, FRG2, MTRNR2L8, COL23A1, TNFRSF6B, FAM240C, GTPBP6, MTRNR2L2, MSH3, DHFR, OPRL1, LKAAEAR1, VCX3A, GALR1, SPAAR, LOC102724652, CRYAA, RPEL1, USP17L22, USP17L20, HGC6.3, VCX2, CCDC200

Factor: HK2 (hexokinase 2)
